Organism: Homo sapiens
Source: ChIP-Atlas target genes
Method: ChIP-seq peaks within 1 kb of the transcription start site, averaged over public experiments; at most 1,000 genes are listed

Genes ranked by mean peak score (2):
- SP1 (Sp1 transcription factor)
- SNAI2 (snail family transcriptional repressor 2)

Factor: ALX4 (ALX homeobox 4)
